Compound: NSC148170
Species: Homo sapiens
Database: Probes & Drugs

Targets (7):
- ALDH1A1 (aldehyde dehydrogenase 1 family member A1): biochemical pActivity 5.8
- APOBEC3G (apolipoprotein B mRNA editing enzyme catalytic subunit 3G): biochemical pActivity 4.62
- PHKA2 (phosphorylase kinase regulatory subunit alpha 2): biochemical pActivity 4.5
- KDM4E (lysine demethylase 4E): biochemical pActivity 5.45
- GAA (alpha glucosidase): biochemical pActivity 4.65
- MAPT (microtubule associated protein tau): biochemical pActivity 4.4
- FFP: biochemical pActivity 4.8
